# NOTCH1

Organism: Homo sapiens
Source: Harmonizome dataset ChEA Transcription Factor Targets
Set type: transcription factor
Association: target gene-transcription factor associations from low-throughput or high-throughput transcription factor functional studies
Measurement: association by data aggregation

notch 1. This gene encodes a member of the Notch family. Members of this Type 1 transmembrane protein family share structural characteristics including an extracellular domain consisting of multiple epidermal growth factor-like (EGF) repeats, and an intracellular domain consisting of multiple, different domain types. Notch family members play a role in a variety of developmental processes by controlling cell fate decisions. The Notch signaling network is an evolutionarily conserved intercellular signaling pathway which regulates interactions between physically adjacent cells. In Drosophilia, notch interaction with its cell-bound ligands (delta, serrate) establishes an intercellular signaling pathway that plays a key role in development. Homologues of the notch-ligands have also been identified in human, but precise interactions between these ligands and the human notch homologues remain to be determined. This protein is cleaved in the trans-Golgi network, and presented on the cell surface as a heterodimer. This protein functions as a receptor for membrane bound ligands, and may play multiple roles during development. [provided by RefSeq, Jul 2008] (NCBI Entrez Gene Database, 4851)

Genes (362):
CNOT4, DDB2, ZNF260, PFKFB2, CHRNA3, ZNF324, BRD8, NOP14, PEMT, DNAJC17, CPE, SOWAHA, TRMT2B, BRIP1, ATG4C, EIF1AX, ZFP69B, RANGAP1, PPP1R15A, TRAPPC2B, BCL6, MRPS11, RPL18A, PUS7L, RPS27L,
IGF1R, ZNF823, RUNX3, SNHG3, USP5, ABCC5, THNSL1, TSNAXIP1, ZSCAN4, E2F6, DUSP5, VIPAS39, TUBB2A, ZNF569, PUS1, SNHG20, TNFAIP1, ZZZ3, SRFBP1, PDE6D, HPS6, TNRC6B, POLR1A, PLAGL2, ALG2,
ZNF623, PDE10A, SPHK2, STARD10, TMTC3, VRK3, ZBTB9, EN1, SNORD60, ZNF133, ZNF256, ZBED8, BUB1B, POMT1, MAFB, ZNF263, TNF, ADAT2, GMPR2, PEX26, FYCO1, SEL1L, COPS7B, TMEM115, PIGW,
DET1, CPA4, NR3C1, BMP4, ZNF24, RNF144A, TNFRSF10B, MRPS16, TBCC, THRAP3, NKX2-5, IFRD2, PRCC, ZMAT5, THYN1, SCNM1, LRIG3, PHLDA3, ING3, SESN1, LAX1, RFESD, ZNF134, ZFP36, TWNK,
SPRYD4, FNTB, NKIRAS1, ATP6AP1L, METTL1, ARL13B, CYFIP1, PPP1R12B, ZSWIM3, ZNF45, DDX31, LRP8, NECTIN2, TARBP2, GIMAP1, PEX12, AJAP1, PUDP, ZNF682, UTP25, SNAPC3, CFL1, GRK5, PHB1, PRKCA,
MSANTD4, ZNF14, MRPL24, TRAPPC3, AEN, ZNF721, RRP15, ACP6, ZNF225, HES1, NDC1, IFRD1, ZNF571, ZNF202, INTS9, STRIP2, DNAJC25, BIRC3, HES5, GRWD1, DUSP2, MRTO4, ZNF570, FOCAD, ACAD8,
DERL1, FIS1, CX3CR1, RNF111, AIRIM, FAM120AOS, RBM6, GIMAP7, SH2B2, QTRT2, CD3D, POLR1G, FRAT2, BYSL, ZNF239, KICS2, CDC25A, IRS2, RPPH1, POLR3D, PARS2, CBR1, IRX5, ZNF200, DTX1,
SIRT1, SPCS2, PTCRA, FAM222B, ARL6, BUB3, POLR1C, ZNF337, CDK5, CHST15, CRK, UBE2V1, GFOD1, MAN1A1, ABCA1, FKRP, ZNF607, PUS3, HSPH1, ZNF566, SEMA7A, ZNF547, CHI3L2, CLDND1, MIR155HG,
DIP2C, LOC90784, TRIM39, HAPSTR1, LYSMD3, SYMPK, IL21R, FAS, SLC25A19, NUDT15, SLC29A1, ZNF436, TLE3, ZNF354B, CYTIP, ZNF155, OSCAR, SEC11C, ZBTB6, PHF6, GATB, AVEN, TIGD1, ZNF670, ZNF12,
ZNF10, LARS2, MYC, RRS1, AKIRIN2, NUBP1, C2orf42, FTL, POLG2, TFPT, KCNK5, IL7R, MORC2-AS1, DDX10, ZCCHC8, KIFAP3, GATC, MEPCE, TMEM158, ZFP69, TASP1, IPO4, CD244, APCDD1, CD300A,
ZNF383, NINJ1, NLGN4X, SNORD42B, TES, ZNF331, PAFAH2, SERPINE1, UTP14A, NPRL2, P2RX5, CLPB, KBTBD6, ALKBH2, CAPSL, KLHL21, NLE1, DDX23, INVS, ZNF548, SNX1, EXOC8, YOD1, ESF1, ZNF226,
JUN, PCGF5, BCLAF3, ACTR1A, WDR47, KIF3A, NUDT9P1, EARS2, AHSA1, GSPT1, ZNF304, KBTBD7, SCN7A, ZNF526, BCHE, FGR, CYP27B1, CCDC90B, SHQ1, CIAO2A, CYB561D2, PSMA1, PRPF31, SALL3, ZFYVE19,
ZFYVE21, CD27, PPRC1, GIMAP5, FEM1C, BTRC, MLYCD, TYSND1, MED15, DENND2D, TMEM181, ZNF416, IBA57, GRPEL1, MARS2, PMEPA1, EPB41L5, R3HDM1, MLKL, ZNF275, RBL1, CR2, MGC16142, DGCR8, ALDH3B2,
ZNF703, LTA4H, MSANTD2, SENP8, SNORD26, MDH1, PFDN6, POP1, CCT6A2P, HES4, GIMAP2, KTI12, ZMYND11, DDIAS, LGMN, HSPA13, AAMP, TAF1A, EGR3, FUT4, ZNF426, RHNO1, RLIG1, CSRNP2, PCBP3,
GTF2H4, ZNF317, FAM177A1, PCDH19, TMEM258, PER2, COX7C, NAB1, NR1D2, GIMAP6, ARHGEF3, SLC3A2

Link: http://www.ncbi.nlm.nih.gov/gene/4851
